# Anterior Diaphragmatic Hernia

Organism: Rattus norvegicus
Source: Rat Genome Database disease ontology annotations
Evidence codes: ISO sequence orthology

Genes annotated directly (1):
- Pls3 (plastin 3): ISO from OMIM; ISO from ClinVar PMID:25741868

Identifier: DOID:9000835
Synonyms: Diaphragmatic hernia 5, X-linked; DIH5
Parent terms: is a congenital diaphragmatic hernia
